protein localization to actin cytoskeleton
Macaca mulatta, Gene Ontology annotations

A process in which a protein is transported to, or maintained in, the location of an actin cytoskeleton.

Identifier: GO:1903119
Synonyms: protein localisation in actin cytoskeleton; protein localisation to actin cytoskeleton; protein localization in actin cytoskeleton
Parent terms: is a protein localization to cytoskeleton
Child terms with annotated genes: protein localization to microvillus (2)
Aspect: biological process
Evidence codes: IBA biological aspect of ancestor

Genes annotated directly: involved in, IBA (4):
- LUZP1 (leucine zipper protein 1)
- FILIP1 (filamin A interacting protein 1)
- CTTNBP2NL (CTTNBP2 N-terminal like)
- FILIP1L (filamin A interacting protein 1 like)

Further genes annotated to more specific terms (2):
ANKS4B USH1C
